shield
Danio rerio, FishEnrichr library Phenotype GeneRIF Predicted zscore

Set type: genes predicted for the term from their co-expression with genes already linked to it

Genes (90):
- alcamb (activated leukocyte cell adhesion molecule b)
- aplnrb (apelin receptor b)
- arf1 (ARF GTPase 1)
- arf5 (ADP-ribosylation factor 5)
- bmp2a (bone morphogenetic protein 2a)
- bmp2b (bone morphogenetic protein 2b)
- bmper (BMP binding endothelial regulator)
- bms1 (BMS1 ribosome biogenesis factor)
- cdkn1ca (cyclin dependent kinase inhibitor 1Ca)
- cdx4 (caudal type homeobox 4)
- cmlc1 (cardiac myosin light chain-1)
- col10a1a (collagen, type X, alpha 1a)
- crabp2b (cellular retinoic acid binding protein 2, b)
- cxcl12b (C-X-C motif chemokine ligand 12b)
- cxcl8a (C-X-C motif chemokine ligand 8a)
- cxcl8b.1 (C-X-C motif chemokine ligand 8b, tandem duplicate 1)
- dla (deltaA)
- dld (deltaD)
- dlx3b (distal-less homeobox 3b)
- dpy30 (dpy-30 histone methyltransferase complex regulatory subunit)
- dvl2 (dishevelled segment polarity protein 2)
- ednraa (endothelin receptor type Aa)
- efnb2b (ephrin B2b)
- eif1axb (eukaryotic translation initiation factor 1A X-linked b)
- entpd5a (ectonucleoside triphosphate diphosphohydrolase 5a)
- etv4 (ETS variant transcription factor 4)
- fbl (fibrillarin rRNA 2'-O-methyltransferase)
- fgf3 (fibroblast growth factor 3)
- fgf8a (fibroblast growth factor 8a)
- foxa3 (forkhead box A3)
- foxc1a (forkhead box C1a)
- foxd3 (forkhead box D3)
- fzd7a (frizzled class receptor 7a)
- gar1 (GAR1 ribonucleoprotein)
- gata2a (GATA binding protein 2a)
- gata5 (GATA binding protein 5)
- gata6 (GATA binding protein 6)
- gbx1 (gastrulation brain homeobox 1)
- greb1 (growth regulating estrogen receptor binding 1)
- gsc (goosecoid)
- her1 (hairy-related 1)
- her8a (hairy-related 8a)
- hes3 (hes family bHLH transcription factor 3)
- hspb1 (heat shock protein family B (small) member 1)
- id1 (inhibitor of DNA binding 1, HLH protein)
- ism1 (isthmin 1)
- jam3b (junctional adhesion molecule 3b)
- lfng (LFNG O-fucosylpeptide 3-beta-N-acetylglucosaminyltransferase)
- lft1 (lefty1)
- lft2 (lefty2)
- lrrc39 (leucine rich repeat containing 39)
- meox1 (mesenchyme homeobox 1)
- mespaa (mesoderm posterior aa)
- msgn1 (mesogenin 1)
- myf5 (myogenic factor 5)
- myod1 (myogenic differentiation 1)
- net1 (neuroepithelial cell transforming 1)
- neurog1 (neurogenin 1)
- nkx2.7 (NK2 transcription factor related 7)
- nog1 (noggin 1)
- nop10 (NOP10 ribonucleoprotein homolog (yeast))
- noto (notochord homeobox)
- nppa (natriuretic peptide A)
- nrarpa (NOTCH regulated ankyrin repeat protein a)
- olig4 (oligodendrocyte transcription factor 4)
- plod1a (procollagen-lysine, 2-oxoglutarate 5-dioxygenase 1a)
- pmm2 (phosphomannomutase 2)
- psenen (presenilin enhancer, gamma-secretase subunit)
- ripply1 (ripply transcriptional repressor 1)
- rnf207b (ring finger protein 207b)
- ror2 (receptor tyrosine kinase-like orphan receptor 2)
- rpl22 (ribosomal protein L22)
- rpl36 (ribosomal protein L36)
- ruvbl2 (RuvB-like AAA ATPase 2)
- sae1 (SUMO1 activating enzyme subunit 1)
- sec31a (SEC31 homolog A, COPII coat complex component)
- selenoh (selenoprotein H)
- serpinh1b (serpin peptidase inhibitor, clade H (heat shock protein 47), member 1b)
- slc43a1a (solute carrier family 43 member 1a)
- smo (smoothened, frizzled class receptor)
- snai1a (snail family zinc finger 1a)
- sox32 (SRY-box transcription factor 32)
- sp7 (Sp7 transcription factor)
- sulf1 (sulfatase 1)
- tbxta (T-box transcription factor Ta)
- tnfb (tumor necrosis factor b (TNF superfamily, member 2))
- wls (Wnt ligand secretion mediator)
- wnt5b (wingless-type MMTV integration site family, member 5b)
- yap1 (Yes1 associated transcriptional regulator)
- ybx1 (Y box binding protein 1)
